Acanthoscurria gomesiana: curated Gene Ontology annotations
Source: UniProt-GOA
Evidence codes: EXP inferred from experiment; IDA direct assay

extracellular region (cellular component, GO:0005576)
- acantho1 (Acanthoscurrin-1): located in, IDA PMID:12818635
- P0DQJ5 (U1-theraphotoxin-Agm3a): located in, EXP PMID:27436114
- P0DQJ4 (U1-theraphotoxin-Agm2a): located in, EXP PMID:27436114
- P82358 (Gomesin): located in, EXP PMID:10942757
- P0DQJ3 (U1-theraphotoxin-Agm1a): located in, EXP PMID:27436114
- acantho2 (Acanthoscurrin-2): located in, IDA PMID:12818635

antibacterial humoral response (biological process, GO:0019731)
- acantho1: involved in, IDA PMID:12818635
- acantho2: involved in, IDA PMID:12818635

antifungal humoral response (biological process, GO:0019732)
- acantho1: involved in, IDA PMID:12818635
- acantho2: involved in, IDA PMID:12818635
